Organism: Schizosaccharomyces pombe
Source: PomBase single-locus phenotype annotations

Genes whose perturbation gives this phenotype (4):
- clr3 (class 2 histone deacetylase Clr3): clr3+ (wild_type, Overexpression, reporter gene assay) PMID:40063661
- gcn5 (SAGA complex histone acetyltransferase catalytic subunit Gcn5): gcn5delta (deletion, reporter gene assay) PMID:40063661
- sir2 (histone deacetylase, Sirtuin family, NAD-dependent Sir2): sir2+ (wild_type, Overexpression, reporter gene assay) PMID:40063661
- ubp3 (ubiquitin hydrolase Ubp3): ubp3delta (deletion, reporter gene assay) PMID:40063661

Phenotype: increased establishment of chromatin silencing at centromere outer repeat region
A cellular process phenotype observed in the vegetative growth phase of the life cycle in which the establishment of chromatin silencing at centromere outer repeat regions is increased.
Identifier: FYPO:0008413
Parent terms: is a increased chromatin silencing at centromere outer repeat
